# PPP2R2C

Organism: Homo sapiens
Source: Enrichr library BioPlex 2017
Set type: proteins that physically interact with the named protein or belong to its complex
Resource: http://bioplex.hms.harvard.edu/

Genes (26):
- CCT2 (chaperonin containing TCP1 subunit 2)
- CCT3 (chaperonin containing TCP1 subunit 3)
- CCT5 (chaperonin containing TCP1 subunit 5)
- CCT6A (chaperonin containing TCP1 subunit 6A)
- CCT7 (chaperonin containing TCP1 subunit 7)
- CDCA4 (cell division cycle associated 4)
- DCAF10 (DDB1 and CUL4 associated factor 10)
- IER5 (immediate early response 5)
- KNG1 (kininogen 1)
- MTCL1 (microtubule crosslinking factor 1)
- PABIR1 (PP2A Aalpha (PPP2R1A) and B55A (PPP2R2A) interacting phosphatase regulator 1)
- PABIR2 (PABIR family member 2)
- PPP2CA (protein phosphatase 2 catalytic subunit alpha)
- PPP2R1A (protein phosphatase 2 scaffold subunit Aalpha)
- PPP2R1B (protein phosphatase 2 scaffold subunit Abeta)
- PPP2R2B (protein phosphatase 2 regulatory subunit Bbeta)
- RBM7 (RNA binding motif protein 7)
- REPIN1 (replication initiator 1)
- SERTAD4 (SERTA domain containing 4)
- SIK2 (salt inducible kinase 2)
- SKA1 (spindle and kinetochore associated complex subunit 1)
- SKA3 (spindle and kinetochore associated complex subunit 3)
- TCP1 (t-complex 1)
- ZCCHC8 (zinc finger CCHC-type containing 8)
- ZNF114 (zinc finger protein 114)
- ZNF746 (zinc finger protein 746)
